Organism: Homo sapiens
Source: DSigDB
Evidence: text mining of abstracts

Genes named with it (19):
- NONO (non-POU domain containing octamer binding): PMID 22263615, 22263615, 20140889, 23747301, 23747301, 22138137
- ATP8A2 (ATPase phospholipid transporting 8A2): PMID 23089905, 24216111, 22752155, 23416293, 22670669, 21234228
- PRDX2 (peroxiredoxin 2): PMID 24747600, 24819168, 22916207, 23696721, 21385867, 23945217
- DECR1 (2,4-dienoyl-CoA reductase 1): PMID 22505406, 21697090, 20722739, 24060811, 24985702
- MPO (myeloperoxidase): PMID 23311346, 21128733, 22190488, 20024799, 22216930
- CYCS (cytochrome c, somatic): PMID 21190388, 24206001, 23162069, 22812586, 24237324, 22408914
- F9 (coagulation factor IX): PMID 20333375, 24108566, 23106363, 20830601, 21628455, 19647081
- PRMT1 (protein arginine methyltransferase 1): PMID 24937176, 20219369, 21417440, 25044481, 20701328
- MUC5AC (mucin 5AC, oligomeric mucus/gel-forming): PMID 23465917, 22378108, 22378108, 23955640, 23955640, 22347149
- PHETA1 (PH domain containing endocytic trafficking adaptor 1): PMID 24519627, 23249182, 24382361, 20353099, 22112565, 23357413
- LYZ (lysozyme): PMID 23794528, 23057830, 23608498, 24849819, 21078289, 22408914
- SOD1 (superoxide dismutase 1): PMID 21938393, 24242973, 22952686, 21549128, 21549128, 23659174
- PRSS3 (serine protease 3): PMID 21881302, 22813215, 23815856, 24392666, 20540561, 23357413
- CYLD (CYLD lysine 63 deubiquitinase): PMID 22545913, 22664191, 19879592, 22946476, 24148423
- HPD (4-hydroxyphenylpyruvate dioxygenase): PMID 21738718, 23085191, 20384132, 21458574, 23659174, 21139802
- ALDH1B1 (aldehyde dehydrogenase 1 family member B1): PMID 22117550, 23894676, 21874381, 22587786, 23913429
- ATP1B1 (ATPase Na+/K+ transporting subunit beta 1): PMID 20114054, 22144132, 23416293, 23124945, 22670669, 23341453
- HAVCR1 (hepatitis A virus cellular receptor 1): PMID 21365180, 21365180, 21289039, 20422341, 22411500
- ERBB2 (erb-b2 receptor tyrosine kinase 2): PMID 21778065, 22795831, 22001088, 24422530, 24649802, 24090215

Compound: Guanidine hydrochloride
